Organism: Mus musculus
Source: miEAA, GO Annotations indirect mature

microRNAs (104):
mmu-miR-106a-5p, mmu-miR-10a-5p, mmu-miR-10b-5p, mmu-miR-1195, mmu-miR-1199-5p, mmu-miR-124-3p, mmu-miR-1264-3p, mmu-miR-126a-3p, mmu-miR-135a-5p, mmu-miR-135b-5p, mmu-miR-136-5p, mmu-miR-137-3p, mmu-miR-139-5p, mmu-miR-143-3p, mmu-miR-143-5p, mmu-miR-148a-3p, mmu-miR-148b-3p, mmu-miR-149-5p, mmu-miR-152-3p, mmu-miR-155-5p, mmu-miR-15a-5p, mmu-miR-17-5p, mmu-miR-181a-5p, mmu-miR-1934-5p, mmu-miR-19b-3p,
mmu-miR-200b-3p, mmu-miR-200c-3p, mmu-miR-20b-5p, mmu-miR-214-3p, mmu-miR-223-3p, mmu-miR-23a-3p, mmu-miR-23b-3p, mmu-miR-26a-5p, mmu-miR-290a-3p, mmu-miR-290a-5p, mmu-miR-291a-3p, mmu-miR-292a-5p, mmu-miR-294-5p, mmu-miR-295-5p, mmu-miR-297b-3p, mmu-miR-298-5p, mmu-miR-29a-3p, mmu-miR-29b-3p, mmu-miR-301b-3p, mmu-miR-3065-5p, mmu-miR-3074-1-3p, mmu-miR-3082-5p, mmu-miR-3087-3p, mmu-miR-3089-5p, mmu-miR-30e-5p,
mmu-miR-3108-5p, mmu-miR-324-3p, mmu-miR-329-3p, mmu-miR-339-5p, mmu-miR-340-5p, mmu-miR-342-3p, mmu-miR-3470a, mmu-miR-3470b, mmu-miR-3473c, mmu-miR-34a-5p, mmu-miR-34b-5p, mmu-miR-34c-5p, mmu-miR-3572-3p, mmu-miR-361-5p, mmu-miR-362-3p, mmu-miR-370-3p, mmu-miR-377-3p, mmu-miR-434-3p, mmu-miR-449a-5p, mmu-miR-449b, mmu-miR-449c-5p, mmu-miR-466a-3p, mmu-miR-466d-3p, mmu-miR-466d-5p, mmu-miR-466e-3p,
mmu-miR-466f, mmu-miR-466f-3p, mmu-miR-466i-5p, mmu-miR-466k, mmu-miR-466l-3p, mmu-miR-466l-5p, mmu-miR-466n-3p, mmu-miR-467f, mmu-miR-467g, mmu-miR-468-3p, mmu-miR-495-3p, mmu-miR-511-5p, mmu-miR-5116, mmu-miR-5135, mmu-miR-532-5p, mmu-miR-541-5p, mmu-miR-546, mmu-miR-582-5p, mmu-miR-664-3p, mmu-miR-669f-3p, mmu-miR-669m-3p, mmu-miR-706, mmu-miR-709, mmu-miR-758-3p, mmu-miR-759,
mmu-miR-7a-5p, mmu-miR-7b-5p, mmu-miR-9-5p, mmu-miR-92a-3p

microRNA set: DNA methylation (GO:0006306)
